# adenylate cyclase-activating dopamine receptor signaling pathway

Organism: Mus musculus
Source: Gene Ontology annotations
Aspect: biological process
Evidence codes: IBA biological aspect of ancestor; IDA direct assay; IEA electronic annotation; IGI genetic interaction; IMP mutant phenotype; ISO sequence orthology

An adenylate cyclase-activating G protein-coupled receptor signaling pathway initiated by dopamine binding to its receptor, and ending with the regulation of a downstream cellular process.

Genes annotated directly (12):
- Taar1 (trace amine-associated receptor 1): acts upstream of or within, ISO PMID:11459929
- Gm527 (predicted gene 527): acts upstream of or within positive effect, IMP (occurs in dentate gyrus) PMID:37248637
- Gnal (guanine nucleotide binding protein, alpha stimulating, olfactory type): acts upstream of or within, IGI with Gnas (occurs in corpus striatum) PMID:17194762; IGI with Drd1 (occurs in corpus striatum) PMID:17194762 | involved in, IBA
- Oprm1 (opioid receptor, mu 1): acts upstream of or within, IDA PMID:8738226
- Gnas (GNAS complex locus): acts upstream of or within, IGI with Gnal (occurs in corpus striatum) PMID:17194762; IGI with Drd1 (occurs in corpus striatum) PMID:17194762 | involved in, IBA; ISO
- Nherf1 (NHERF family PDZ scaffold protein 1): acts upstream of or within, IMP PMID:20200151
- Adcy6 (adenylate cyclase 6): involved in, ISO
- Drd5 (dopamine receptor D5): involved in, ISO; IEA
- Drd3 (dopamine receptor D3): acts upstream of or within, IDA PMID:16386234 | involved in, ISO
- Ptger1 (prostaglandin E receptor 1 (subtype EP1)): involved in, IDA PMID:23842570
- Adcy5 (adenylate cyclase 5): acts upstream of or within, IGI with Drd1 (occurs in corpus striatum) PMID:12223546
- Drd1 (dopamine receptor D1): acts upstream of or within, IMP PMID:11404425; IDA (occurs in corpus striatum) PMID:11923452; IGI with Adcy5 (occurs in corpus striatum) PMID:12223546; IDA (occurs in corpus striatum) PMID:12665504; 4 more | involved in, IDA PMID:23842570; IBA; ISO; IEA

Shown not to apply (1):
- Oprd1 (opioid receptor, delta 1): acts upstream of or within, IDA PMID:8738226

Identifier: GO:0007191
Synonyms: dopamine receptor, adenylate cyclase activating pathway; dopamine receptor, adenylyl cyclase activating pathway
Parent terms: is a adenylate cyclase-activating G protein-coupled receptor signaling pathway; is a G protein-coupled dopamine receptor signaling pathway
